PMC11462941-CAS-115-2947-s001.pdf-150-LBX2-AS1_LBX2
Homo sapiens, Harmonizome dataset Rummagene Transcription Factor Associations 2026

Study: PMC11462941
Set type: transcription factor
Association: gene-transcription factor associations from automated text-mining of biomedical literature
Measurement: association by text-mining

Genes (48):
ADCY7 ARL4D ATP8B1 B3GLCT BBOF1 C17orf58 CADPS2 CATSPERT CCDC40 CDC34 CEP350 CHRNE CMIP COL21A1 DIPK1A DYNC1I1 ELF2 GINS3 GTF2IRD2 GUF1 KCNG2 KLF12 LIPG MAGEA3 MAP3K8
MCPH1 NOP14 NPEPPS NQO2 PCCA PCDH1 PIP5K1B PLCL2 POFUT2 PPFIA3 RRM2B RTN3 SKP1 SLC25A27 SLC36A4 SMAD7 SPDYC TERF1 TMEM178A ZNF202 ZNF232 ZNF681 ZNF740
